Organism: Mus musculus
Source: Enrichr library MGI Mammalian Phenotype Level 4 2024
Set type: genes associated with a phenotype
Resource: http://www.informatics.jax.org/

Genes (22):
Cbfa2t2 Npc1 Prss21 Pgap1 Acrbp Calr3 Nectin2 Ovch2 Ly6k Cst3 Cst8 Ace Adam2 Ttc6 Clgn Mfge8 Tex101 Ros1 Arsa Gba2 Pcsk4 Pla2g3

Set: Impaired Binding Of Sperm To Zona Pellucida MP:0030978
